Disease: immunodeficiency 65
Species: Rattus norvegicus
Database: Rat Genome Database disease ontology annotations
Description: A primary immunodeficiency disease characterized by onset in early infancy of recurrent and severe viral infections, impaired cellular type I interferon response, and poor outcomes after vaccination with live attenuated vaccines that has material basis in homozygous or compound heterozygous mutation in the IRF9 gene on chromosome 14q12.
Identifier: DOID:0111978
Synonyms: IMD65; immunodeficiency 65, susceptibility to viral infections
Parent terms: is a autosomal recessive disease; is a primary immunodeficiency disease
Evidence codes: ISO sequence orthology

Genes annotated directly (1):
- Irf9 (interferon regulatory factor 9): ISO from ClinVar PMID:25741868 | susceptibility, ISO from OMIM
